Organism: Homo sapiens
Source: ChEA3 tissue library, hematopoietic
Content: genes co-expressed with the factor in samples of this tissue

Co-expressed genes (300):
C1QL1P1 RARRES2P8 RP11-109F19.1 RP11-350G24.2 RP11-782E2.2 PTP4A1P5 RP11-774G5.1 CDCA4P2 BRWD1P3 CTD-3216D2.4 IL38 PIN1P1 GAPDHP36 LL22NC03-84E4.13 RP11-574E24.3 RP11-465K4.4 HSPE1P20 RP11-381O7.3 RPUSD1 RP11-187E13.3 MYH4 RP11-95I19.2 VN1R65P BCAR3 CALHM5
FLRT2 OFD1P8Y VSX1 SFR1 AC007562.1 PTPRK RBBP8NL SERBP1P4 CEP164 NPTX1 GRIA3 DUX4L4 RBMY2FP AC092580.1 EIF4A2P5 GAREM1 SLC5A4 OR1X5P SOX13 AP1S2P1 KAT6B C4orf17 LA16C-349E11.1 RP11-521A24.1 CCL20
RANBP3L RP11-424E7.6 ATP6V1G3 AJ239318.1 RP11-275O4.4 RP11-747H12.1 DUX4L21 SSTR5 ITGA3 AC004866.3 AC009477.7 RP11-178H8.3 RP1-53C18.3 CH17-78J1.1 RP11-289K10.1 AC007312.3 RP11-1042B17.4 IFNE OR8F1P SLC7A15P AC074375.1 C20orf141 NPVF RP5-1099C19.2 GTF2IP3
ZNF571 APBA1 AC002075.3 RP11-412B14.2 SSU72P1 AL662852.1 AL929561.1 BX248413.1 CR388407.1 CR547123.1 CR933783.1 DNAJC5G RP11-455G16.1 ACSS3 OFD1P15Y OR4C49P DROSHA ZBTB8B C2orf69P1 IFNA17 MARK2P6 RNF11P2 USP9YP23 RP11-15J23.1 CERCAM
CTC-471J1.10 DAP3P2 RP11-457P14.6 NAPSA CDH13 GJA10 CLSPN PPIL6 LIMK1 OAZ3 FBLIM1 BICRA FAM166AP7 AC129778.2 AC139103.1 RP11-34H11.6 SLC44A5 KRTAP12-3 RP11-98P2.1 WDR70 RP11-18M17.1 MYMK ZNF486 VHLL CALM1P2
OR2T5 RP11-375N9.2 NHLH2 DEFA5 SPANXN2 AC108938.3 NAV3 THSD4 ZNF114 FAM106A ERBB2 TNFRSF12A RP11-1H8.4 LILRA5 MET CYCSP22 FHOD3 SACK1F OSMR SPEG DOCK8-AS1 RP11-736K12.1 AC006960.5 DNAH9 RP11-348M3.6
ZBTB8A FRRS1L DKK3 FAM151A RP5-1097F14.1 FOCAD FXYD4 TMPRSS4 ARL5AP2 P3H4 OR2H5P EFCAB3 CHAT SLFN12L CBLN4 FOXD4L6 ST8SIA5 ZNF713 DLEC1 MCAM VGLL3 NLRP4 THAP12P8 FGGY EPN2
GRPR SLC19A4P CEP170B RP11-349G13.2 MMP14 KCNA7 TGFBI POLR1G ZNF554 CD151 MYO15A DST BCAS3 TTI2 TMPOP1 ATCAY MAS1L ADAMTS16 STC2 CT476828.20 SEMA3F SDC4 RP3-412A9.12 TIPE3 SLC12A8
PARVA SUSD5 DCP1A ANKRD33 KIF1C PKD1L2 AC000367.1 GRM7 CDY5P CDY9P TMEM212 RP11-123N4.4 SSU72P6 GGT6 FKBP10 SOCS5P1 HSD17B2 RP11-365F18.3 IFNWP19 CAMK1 CLCA2 RP3-419C19.3 CHST9 BCAR1 NXNL1
RP11-72M10.5 ADAMTSL3 SCNN1A FAM228B TFPI TMEM50B NFASC OPRM1 TMEM106B MMP10 RASEF SERBP1P2 SGCA RAD51D RP5-890O15.3 IRS1 HTRA1 SYT12 GRIK2 TLCD2 BRI3 OR4K16P GNA11 ABCA9 CDC42EP1
EPHA2 HEMK1 CFAP299 LRRC10 TRIM60 PRSS23 LRRC37A14P GAS6 UPP2 TRIM60P9Y GUCY2C TRAPPC2P7 RP11-296L22.7 STOML1 RP11-1299A16.1 DCBLD2 LRWD1 SIRAL2 TRIM73 GOLGA2P11 AJUBA USP9YP26 SYNPO AC079753.4 RP11-157B13.13
RP11-157B13.3 OPA3 CNTNAP3 RP3-449O17.1 BCAM SHFL MXRA8 SERPINE1 FAAP20 RCN3 LOXL1 TERB1 RP11-468N14.09 RP11-19H6.1 PACRGL TRPM4 ADGRF1 IDE AARS1P1 PPFIA2 ANTXR1 SERAC1 CA12 GPX8 RASSF8

Transcription factor: PPARD (peroxisome proliferator activated receptor delta)
